Organism: Mus musculus
Source: miEAA, NPInter precursor

microRNAs (1):
mmu-mir-302a

microRNA set: NONMMUG018995
